11 pairs of ribs
Homo sapiens, Harmonizome dataset HPO Gene-Disease Associations

Presence of only 11 pairs of ribs. (Human Phenotype Ontology, HP_0000878)

Link: http://compbio.charite.de/hpoweb/showterm?id=HP:0000878
Set type: phenotype
Association: gene-phenotype associations by mapping disease genes to disease phenotypes
Measurement: association by data aggregation

Genes (8):
- ATR (ATR checkpoint kinase)
- B3GALT6 (beta-1,3-galactosyltransferase 6)
- FLNB (filamin B)
- HDAC6 (histone deacetylase 6)
- LBR (lamin B receptor)
- RNU4ATAC (RNA, U4atac small nuclear)
- RPS19 (ribosomal protein S19)
- SOX9 (SRY-box transcription factor 9)
